Organism: Homo sapiens
Source: Harmonizome dataset Reactome Pathways 2024
Set type: pathway
Association: protein-pathway associations from curated pathways
Measurement: association by literature curation

Genes (53):
- ADRM1 (ADRM1 26S proteasome ubiquitin receptor)
- ATM (ATM serine/threonine kinase)
- CCNA1 (cyclin A1)
- CCNA2 (cyclin A2)
- CCNE1 (cyclin E1)
- CCNE2 (cyclin E2)
- CDK2 (cyclin dependent kinase 2)
- CDKN1A (cyclin dependent kinase inhibitor 1A)
- CDKN1B (cyclin dependent kinase inhibitor 1B)
- CDKN2A (cyclin dependent kinase inhibitor 2A)
- CHEK2 (checkpoint kinase 2)
- COP1 (COP1 E3 ubiquitin ligase)
- MDM2 (MDM2 proto-oncogene)
- MDM4 (MDM4 regulator of p53)
- PCBP4 (poly(rC) binding protein 4)
- PHF20 (PHD finger protein 20)
- PSMA1 (proteasome 20S subunit alpha 1)
- PSMA2 (proteasome 20S subunit alpha 2)
- PSMA3 (proteasome 20S subunit alpha 3)
- PSMA4 (proteasome 20S subunit alpha 4)
- PSMA5 (proteasome 20S subunit alpha 5)
- PSMA6 (proteasome 20S subunit alpha 6)
- PSMA7 (proteasome 20S subunit alpha 7)
- PSMB1 (proteasome 20S subunit beta 1)
- PSMB2 (proteasome 20S subunit beta 2)
- PSMB3 (proteasome 20S subunit beta 3)
- PSMB4 (proteasome 20S subunit beta 4)
- PSMB5 (proteasome 20S subunit beta 5)
- PSMB6 (proteasome 20S subunit beta 6)
- PSMB7 (proteasome 20S subunit beta 7)
- PSMC1 (proteasome 26S subunit, ATPase 1)
- PSMC2 (proteasome 26S subunit, ATPase 2)
- PSMC3 (proteasome 26S subunit, ATPase 3)
- PSMC4 (proteasome 26S subunit, ATPase 4)
- PSMC5 (proteasome 26S subunit, ATPase 5)
- PSMC6 (proteasome 26S subunit, ATPase 6)
- PSMD1 (proteasome 26S subunit, non-ATPase 1)
- PSMD11 (proteasome 26S subunit, non-ATPase 11)
- PSMD12 (proteasome 26S subunit, non-ATPase 12)
- PSMD13 (proteasome 26S subunit, non-ATPase 13)
- PSMD14 (proteasome 26S subunit, non-ATPase 14)
- PSMD2 (proteasome 26S subunit ubiquitin receptor, non-ATPase 2)
- PSMD3 (proteasome 26S subunit, non-ATPase 3)
- PSMD6 (proteasome 26S subunit, non-ATPase 6)
- PSMD7 (proteasome 26S subunit, non-ATPase 7)
- PSMD8 (proteasome 26S subunit, non-ATPase 8)
- RPS27A (ribosomal protein S27a)
- SEM1 (SEM1 26S proteasome subunit)
- TP53 (tumor protein p53)
- UBA52 (ubiquitin A-52 residue ribosomal protein fusion product 1)
- UBB (ubiquitin B)
- UBC (ubiquitin C)
- ZNF385A (zinc finger protein 385A)

Gene list: p53-Dependent G1 DNA Damage Response
Link: https://reactome.org/PathwayBrowser/#/R-HSA-69563
